Gene set: Recruited AM Day 6 5 Mould Et Al. 2019
Species: Homo sapiens
Database: Enrichr library MAGNET 2023
Set type: genes differentially expressed in disease samples or models against controls
Resource: https://magnet-winterlab.herokuapp.com/

Genes (29):
- ACER3 (alkaline ceramidase 3)
- ADIPOR2 (adiponectin receptor 2)
- AHNAK (AHNAK nucleoprotein)
- ALCAM (activated leukocyte cell adhesion molecule)
- APOE (apolipoprotein E)
- ATP6V0D2 (ATPase H+ transporting V0 subunit d2)
- CD14 (CD14 molecule)
- CD9 (CD9 molecule)
- CD93 (CD93 molecule)
- CLEC7A (C-type lectin domain containing 7A)
- CRIP1 (cysteine rich protein 1)
- CTSS (cathepsin S)
- DENND4A (DENN domain containing 4A)
- EPS8 (EGFR pathway substrate 8, signaling adaptor)
- FMNL2 (formin like 2)
- FN1 (fibronectin 1)
- FNDC3A (fibronectin type III domain containing 3A)
- ITGA4 (integrin subunit alpha 4)
- LHFPL2 (LHFPL tetraspan subfamily member 2)
- LSP1 (lymphocyte specific protein 1)
- MALAT1 (metastasis associated lung adenocarcinoma transcript 1)
- MYO5A (myosin VA)
- RUNX1 (RUNX family transcription factor 1)
- S100A6 (S100 calcium binding protein A6)
- SH3BGRL (SH3 domain binding glutamate rich protein like)
- TRPS1 (transcriptional repressor GATA binding 1)
- TXNIP (thioredoxin interacting protein)
- VIM (vimentin)
- XYLT1 (xylosyltransferase 1)
